female cone
Homo sapiens, Harmonizome dataset TISSUES Text-mining Tissue Protein Expression Evidence Scores

In conifers, the reproductive parts are housed within the cones. A conifer has two kinds of cones. Seed, or female cones are the larger, hard cones. Each of the scales that make up a seed cone has two ovules. Every ovule produces a spore that grows into a female gametophyte and this tiny plant produces egg cells. The wind usually delivers the pollen grains from the pollen cone to the seed cone, this is the yellow haze often seen in the spring in coniferous forest areas. (BRENDA Tissue and Enzyme Source Ontology, BTO_0001654)

Set type: tissue
Association: protein-tissue associations from automated text-mining of biomedical literature
Measurement: association by text-mining

Genes (15):
- AK6 (adenylate kinase 6)
- AXIN2 (axin 2)
- BAG1 (BAG cochaperone 1)
- CDK4 (cyclin dependent kinase 4)
- ZEB1 (zinc finger E-box binding homeobox 1)
- CDK6 (cyclin dependent kinase 6)
- CCND2 (cyclin D2)
- CASP8 (caspase 8)
- PARP1 (poly(ADP-ribose) polymerase 1)
- CCNB1 (cyclin B1)
- CDK2 (cyclin dependent kinase 2)
- MTOR (mechanistic target of rapamycin kinase)
- STAT3 (signal transducer and activator of transcription 3)
- CCND1 (cyclin D1)
- CDH1 (cadherin 1)
